regulation of cell activation
Xenopus laevis, Gene Ontology annotations

Any process that modulates the frequency, rate or extent of cell activation, the change in the morphology or behavior of a cell resulting from exposure to an activating factor such as a cellular or soluble ligand.

Identifier: GO:0050865
Parent terms: is a regulation of cellular process; is a regulation of multicellular organismal process
Regulates: regulates cell activation
Child terms with annotated genes: regulation of leukocyte activation (39); regulation of platelet activation (3); negative regulation of cell activation (7); positive regulation of cell activation (17)
Aspect: biological process
Evidence codes: IEA electronic annotation

Genes annotated directly (1):
- tyk2.L (tyrosine kinase 2 L homeolog): acts upstream of or within, IEA

Further genes annotated to more specific terms (43):
ambra1.S, axl.L, axl.S, bcl6.L, bcl6.S, brd4.L, brd4.S, btn2a2.L, btn2a2.S, cblb.L, cblb.S, cd274.L, cd28.L, cd28.S, cd86.S, foxo3.L, hmces.L, hsph1.L, hsph1.S, icoslg.S, jak2.L, klhl25.L, kmt5b.L, kmt5b.S, kmt5c.L,
myo18a.L, pag1.L, pag1.S, pdcd1l2l.L, pdcd1lg1.L, pdcd1lg2.L, sh3rf1.S, slc15a4.L, sox12.S, svep1.L, tmx1.L, tmx1.S, tp53bp1.L, vsig4.L, vtcn1.2.L, vtcn1.L, zfp36l2.L, zfp36l2.S
